Gene list: ZFP281-18757296
Species: Mus musculus
Database: Enrichr library ESCAPE
Study: PMID:18757296
Set type: gene sets from embryonic stem cell studies: binding targets, perturbation responses, interactions and screen hits
Resource: http://www.maayanlab.net/ESCAPE/

Up-regulated or higher (251):
Pla2g12a, Rad52, Mcrs1, Nrg4, Plaa, Gstm5, Dag1, Olig1, Cela1, Supt6, Nub1, Tmem25, Hps1, Pramel13, Nudt16, Ltap1, Arap3, Adss1, Ankle2, Tfb1m, Vsir, Ets2, Ank, Gtf2f2, Pcbp4,
Ift57, Pcbp2, Pdlim4, Igf2bp2, Pex6, Dppa4, Trafd1, Ccdc191, Tbc1d22a, Pelo, Sertad3, Sec22a, Prps2, Plac8, Rpl22, Kank1, Cyp2c23, Entpd2, AI314180, Suclg2, Orc4, Phf7, Zmym3, Prc1, Atp1b3,
Uchl1, Pdcd4, Ift43, Tada3, Piwil2, Rnmt, Cmas, Armcx2, BC046404, Zfp597, Prom1, Chmp1b2, Phc2, Eno3, Tle6, Rnf145, Pmepa1, Ctnnal1, Mipep, Gtf3a, Ssbp2, Nfkb1, Rsl1d1, Ube2n, Catsper2,
Or10p21, Fam219b, Igf2bp3, Aamp, Fahd2a, Stt3b, Nt5dc2, Or52ab7, Large2, Ntpcr, Arhgap39, Rexo5, Tas2r120, Khdrbs1, Fxyd6, Dapk1, Tesmin, Tor3a, Fign, Pex2, A430005L14Rik, Ttc27, Kctd10, Dppa3, Mxra8,
Pcna, Rad50, Mplkip, Gna11, Marcksl1, Atp1b2, Vill, Slc2a6, Plec, Smyd2, Cdkl2, Mospd1, Tsen34, Zfp39, Castor1, Pdzk1, Vps50, Cbx7, Whrn, Bsx, Fam111a, Pter, Smad5, Cox15, Josd1,
Riok3, St6gal1, Fam50a, Dnajc6, Adipor2, Cyp11b1, Rnf125, Taf6, Snx8, Igf2bp1, Hat1, Dnmt3l, Wdr45b, Zfp281, Hsd17b11, Ppm1j, Camk2b, Jakmip1, Runx1t1, AU023871, Palld, Ldah, Cbx3, Ramp3, Nit1,
Sms, Plekhg4, Ppp1r18, Unc5b, Cotl1, Ldhb, Mapk8ip2, Fip1l1, Agrn, Fam221a, Mapk11, Sult4a1, Utf1, Ncaph, Vamp8, Cdc42ep5, Cd276, Ramp2, Map7d3, Dctd, Pip4p2, Gnl2, Nudt9, Lrig3, Pcyt1b,
Pkdcc, Rhob, Sox11, Wasl, Stk39, Pip4k2a, Bub1b, Rap1b, Epha8, Cadm1, Bag6, Crabp2, 2410124H12Rik, Macroh2a1, Ptges3, Nxt2, Ly6e, Ralgps2, Sdf4, Ube2e1, Cep68, Sltm, Il1rap, C85492, Ufsp2,
Rbmxl1, Zyx, Bckdhb, Ppil6, Nrep, Satb1, Pacs1, Zc3h10, Kidins220, Igsf1, Insl6, Stk31, Aasdh, Ctnna1, Eif2s2, Sae1, Tfap2c, Tmem63b, Thumpd1, Ca4, Dcakd, Stau2, Sack1g, Clnk, Fhl1,
Lhx1, Tysnd1, Reck, Tceal5, F2rl1, Acot3, Ube2e2, Ptdss2, Fzd7, Pitrm1, Pla2g10, Skp1, Fundc1, Prmt2, Tcea3, Atxn10, Fam117a, Msl1, Hip1r, AK3L1, Actr1b, Ap3s2, Ddx25, Chd7, Bcap29,
Foxj3

Down-regulated or lower (91):
2210409E12Rik, 4930588K23Rik, 6030469F06Rik, AF067061, Aldh3a1, Ankrd34a, Arfgef2, Arfip2, Ate1, Bbs2, BC057079, Bcl2l1, Birc7, Bmal1, Bnip5, Ca13, Catsperz, Cbr3, Cdc42ep1, Cdk19, Cdyl2, Cfp, Cobl, Crtap, Def6,
Dennd4c, Dnajc5g, Efhc2, Efhd1, Fam107a, Fam78a, Fgfrl1, Foxg1, Foxk2, Fstl1, Gpha2, Gpx2, H2-T23, Hic1, Hnf4a, Hspb1, Ifnlr1, Kcnk7, Kif18b, Klhl9, Klk1b4, Lars2, Ldhal6b, Lmcd1, Lrrc28,
Lypd2, Magec2, Mindy1, Mras, Mtif2, Mxi1, Mylk, Napsa, Niban1, Otx1, P3h1, Pi4kb, Pias3, Piga, Plce1, Pof1b, Pomt2, Ren1, Rhbg, Rnd3, Rpl39l, Rpp40, Serpina3g, Smarcd3, Stat1,
Stat3, Swap70, Syde1, Tacc2, Tcstv3, Tmx3, Ttc39b, Ubxn2a, Usp53, Vax2, Was, Zfhx3, Zfp445, Zfp61, Zfp750, Zp3
